Cell type: Naive CD4+ T cell, Intestine, Colorectal cancer
Species: Homo sapiens
Database: CellMarker 2.0
Cell Ontology: CL:0000895
Papers: Resolving the difference between left-sided and right-sided colorectal cancer by single-cell sequencing. JCI insight 2021 (PMID 34793335)
Tissue: Intestine
Condition: Colorectal cancer

Marker genes (1):
- CCR7 (C-C motif chemokine receptor 7): experiment (PMID 34793335)
